# 11723 (uncharacterized protein)

Organism: Drosophila melanogaster
Source: TFLink, small- and large-scale evidence

Targets (320):
4E-T, aay, ABCD, Adck1, Alg3, Ank, anne, Anp, apolpp, Arl4, aru, aru-RA, Atf3, BCAS2, Best1, bgcn, Boot, brwl, Bug22, bves, Cadps, CaMKII, cbt, Cdc16, cdc16-RA,
CenG1A, CG10249-RJ, CG10465, CG10747, CG11247, CG11360, CG11597, CG11597-RA, CG12194, CG12402, CG12547, CG12929, CG12929-RA, CG12929-RB, CG12935, CG13016, CG13018, CG13501, CG14464, CG14965, CG15747, CG1602, CG17337-RA, CG17454-RA, CG17490,
CG17494-RB, CG18128, CG18428, CG18428-RA, CG18549, CG1888, CG1907, CG2004, CG30051-RC, CG31998, CG31998-RA, CG32016-RC, CG32017, CG32982, CG33217, CG34126, CG34126-RB, CG34355, CG3651, CG3698, CG40045, CG40045-RA, CG40191, CG40191-RB, CG40451-RA,
CG41099, CG41128, CG41623-RA, CG42699, CG4294, CG4338, CG44245, CG5335, CG5541, CG5611, CG5805, CG5946, CG5953, CG6785, CG7130, CG7737, CG7943, CG8132, CG8531, CG8892, CG8908, CG9399, CG9480, CG9837, Chchd2,
chif, CHMP2B, Chro, ci, Clamp, ClpP, Cndp2, COX4L, Cp190, cpo, Crk, CtsL4, d4, Dbp80, Dll, Dpck, Dph4, Dref, DUBAI, Dyrk3, E(z), E23, eEF1alpha1, eEF1gamma, eEF2,
eIF1, eIF2Bbeta, eIF4EHP, eIF6, Eph, Eph-RC, Ets96B, Fer1HCH, Fer1HCH-RB, Fer2LCH, Fis1, Fkbp14, fkh, fok, for, fray, FucTB, Fur1, fws, gammaTub23C, Gcn5, Glycogenin-RB, goe, Gprk1, GstE1,
GstE10, gus, gw, Gyg, Hcf, HmgZ, Hmt4-20, Hsc70-5, Hsp83, IFT20, InR, Ip259, Ip6k, jar, jp, Kank, Kap-alpha3, Kif3C, l(1)G0320, l(2)not2, l(3)80Fg, l(3)80Fj, lace, lgs, Lk6,
Lon, Maf1, MAPk-Ak2, MED21, MED30, MFS10, MFS18, mGluR, moody, Mppe, mRpL23, mRpS23, mrt, msi, msi-RB, msn, Msp300, Mtl, mts, myo, NaCP60E, nej, Nelf-E, Nipped-B, Nubpl,
numb, Nup37, Obp99b, onecut, Or88a, orb, orb-RA, orb-RD, ORF1, p120ctn, p120ctn-RA, pds5, pho, Pi3K21B, PIG-F, PIG-G, PlexA, plexA-RB, PlexB, plu, PMCA, Polr2H, prage, px, px-RC,
Pyroxd1, Rack1, Rad23, Rap2l, Ref1, Regnase-1, Rev1, Ripalpha, RluA-1, RNASEK, Rok, RpL10, RpL10Ab, RpL11, RpL12, RpL13, RpL13A, RpL14, RpL15, RpL17, RpL22, RpL23A, RpL24, RpL27A, RpL28,
RpL30, RpL31, RpL32, RpL34b, RpL38, RpL39, RpL4, RpL41, RpL5, RpL7, RpL8, RpLP0, RpS10b, RpS12, RpS15Aa, RpS16, RpS18, RpS19a, RpS23, RpS27, RpS27A, RpS28b, RpS3A, RpS4, RpS5a,
RpS7, Rrp1, Rtnl1, Rtnl1-RD, scaf, scat, sei, Shc, shn, shn-RC, Sk2, SkpA, Slmap, Smg5, Sodh2, Son, Sox14, sp3, Spec2, Spf30, Src64B, Ssl1, tank, Tcs5, Ten-a,
TfIIB, Tim17b, Tina-1, Tmem18, Toll-7, TRAM, Trp1, Trp1-RB, Tsp42El, tsr, tzn, Ugalt, UQCR-11, ver, vlc, Vps33B, Yeti, yps, Zip102B, Zyx
